Acquired Von Willebrand syndrome
Homo sapiens, Enrichr library Rare Diseases AutoRIF Gene Lists

Set type: genes associated with a disease
Resource: https://amp.pharm.mssm.edu/geneshot/

Genes (80):
MARCO ITCH PNP KY TG EZH2 CALR MIP CD34 MAL IDH2 CFI CD14 SRSF2 ASXL1 CD36 EPO GAN LIPE ACE TYR TNF CD68 RARS1 VEGFA
C4B SCT CFHR1 C5 CRP PTPN11 F8 PF4 CD63 UNG FGF2 CFB MKI67 VWF CD4 CCS TAT MOS CD40 BCR TF LTB4R TP53 PAM U2AF1
JAK2 ADAMTS13 FH MPL THBS1 CFH HP C2 CADPS SOS1 PCNA PROCR BAD ARC SH2B3 GP1BA TTPA ICAM1 C3 ANG TEK CPD LGALS3 C6 CD46
GLA DGKE SF3B1 CFHR3 PIP
